Organism: Bos taurus
Source: Gene Ontology annotations
Aspect: molecular function
Evidence codes: IBA biological aspect of ancestor

Genes annotated directly (1):
- CWF19L1 (CWF19 like cell cycle control factor 1): enables, IBA

GO term: RNA lariat debranching enzyme activator activity
Binds to and increases the activity of an RNA lariat debranching enzyme.
Identifier: GO:0061632
Parent terms: is a ribonuclease activator activity
